# pleuropulmonary blastoma

Organism: Caenorhabditis elegans
Source: Alliance of Genome Resources disease annotations
Evidence codes: IEA electronic annotation

A pulmonary blastoma that derives from the lung or pleural cavity.

Associated genes (2):
- dcr-1 (Death-promoting deoxyribonuclease): implicated via orthology, IEA based on DICER1 (Hsa)
- let-756 (Protein let-756): implicated via orthology, IEA based on Fgf9 (Mmu)

Identifier: DOID:4769
Synonyms: DICER1-RELATED PLEUROPULMONARY BLASTOMA CANCER PREDISPOSITION SYNDROME; PPB; PPB familial tumor and dysplasia syndrome; PPBFTDS
Parent terms: is a pulmonary blastoma
